Organism: Homo sapiens
Source: Harmonizome dataset TargetScan Predicted Nonconserved microRNA Targets
Set type: microRNA
Association: target gene-microRNA associations predicted using nonconserved miRNA seed sequences
Measurement: association by computational motif search

Genes (257):
TESK1, GPR52, RGL1, SLC35D1, PPP6R3, TRAM1L1, ELAPOR2, HSFY2, GALC, ATG12, SLC24A1, ADAM20, H3-3B, ADAM28, EVI2B, MTREX, ZSCAN18, CCDC87, HSFY1, SLC15A4, LIN7C, HPSE2, DAD1, KLRC4-KLRK1, EI24,
PTX3, PACC1, KLRK1, GSTT2B, DGKH, CCDC140, GSTT2, MBNL2, DIP2B, MYO1H, TBC1D15, KCNA4, F7, HMGN2, RYR2, CCDC170, GFM1, ETS1, ITLN2, OIP5, FEZ1, GLRA1, ARMCX3, TAF5, XG,
ANKRD34C, EML6, HTR2C, HEMK1, ACVR2A, AWAT2, JAGN1, LAMP2, GPATCH4, BORCS5, ARID1B, COPS3, IL18R1, ACTR5, SRRD, GALP, NTSR2, GTF3C4, HYPK, MED19, BHMT, TBC1D8B, CCNJ, ACTR6, ZDHHC14,
TMEM255A, CPOX, TUBG1, SRSF7, ACVR1, SRSF12, BRWD1, KCMF1, ZDHHC2, C22orf46P, TRIM58, OTUD6B, GALK2, ZBTB33, MFAP5, ADM5, LRRC8C, MOSPD2, ASRGL1, NEGR1, SULF1, FBXO17, CRISP3, PLSCR1, ZNF2,
FPR3, CRIPTO, RNF135, RAPGEF5, GBP3, VPS13D, PCGF6, PSME4, OSBPL6, ADAMTS18, NOL12, TRMT9B, XPNPEP1, CXADR, RAB11FIP2, UBD, ENOSF1, TRIM37, CHORDC1, ASTN2, SHPRH, UGT2B7, SETD5, ZNF354C, MYD88,
ZNF189, ELOVL6, SCD5, RHO, SOWAHC, DEPDC1B, SKIC3, SGTB, ARHGAP20, HOMEZ, IL3, KLRG1, IQCE, ID3, NEUROD4, HSD17B6, HCN1, ITK, CD80, PDS5A, DYNC1I2, PRKCB, ATF1, DEFB132, WDR33,
ZNF12, SARAF, ERAP1, DACH2, PLEKHG7, TMEM65, UNC80, BDKRB2, MRPL17, ABCB10, COL8A2, FSIP1, RNF20, MCFD2, KNSTRN, EOGT, COX15, TPD52L3, ADGRF5, MXD1, CD84, ABCE1, FAM114A2, ZNF510, DISP2,
MAP3K20, GABPB1, FNDC3A, STK36, GAB1, AMMECR1L, KCNMA1, SLC12A3, DDX10, ERMN, ODR4, ZNF470, GOLT1B, ASB15, KIF3B, BCLAF1, EMCN, CTR9, ALG10, SBF2, TRNT1, PBDC1, GYPA, CXCL13, MAST4,
ZNF397, MME, TXLNGY, PTPRC, DUSP16, API5, CACHD1, TRMT10A, SORD, STYK1, SLC2A1, CD300LG, CCKBR, HCLS1, ZNF418, EPDR1, MARVELD1, DSC1, KRTAP1-5, FRYL, C1QTNF2, CNOT4, KIF21A, ZSCAN9, RETSAT,
IGSF11, HLF, APOOL, SLC25A21, CD33, EYA1, CEP57, MTX3, AP4E1, PRR5L, MCTP2, GAPVD1, GCM1, IPO7, HIP1, BCL2, ZNF521, PKLR, OR12D3, ZNF721, GOPC, NDUFB6, MAFG, CA5B, CEACAM6,
BAG4, ANKRD26, TEX19, RASGRP3, GNL3L, ATP2B2, CCNDBP1

Gene set: hsa-miR-4474-5p
Link: http://www.targetscan.org/cgi-bin/targetscan/vert_70/targetscan.cgi?mirg=hsa-miR-4474-5p
